detection of visible light
Sus scrofa, Gene Ontology annotations

The series of events in which a visible light stimulus is received by a cell and converted into a molecular signal. A visible light stimulus is electromagnetic radiation that can be perceived visually by an organism; for organisms lacking a visual system, this can be defined as light with a wavelength within the range 380 to 780 nm.

Identifier: GO:0009584
Parent terms: is a detection of light stimulus
Child terms with annotated genes: phototransduction, visible light (7)
Aspect: biological process
Evidence codes: IEA electronic annotation

Genes annotated directly: involved in, IEA (4):
- OPN1SW (opsin 1, short wave sensitive)
- OPN5 (opsin 5)
- RGR (retinal G protein coupled receptor)
- RRH (retinal pigment epithelium-derived rhodopsin homolog)

Further genes annotated to more specific terms (7):
CHRM1 GNAT1 GNAQ RHO PDE6C GNAT3 GNA11
